# gsk

Organism: Homo sapiens
Source: Harmonizome dataset GeneRIF Biological Term Annotations
Set type: biological term
Association: gene-biological term associations from literature-supported statements describing functions of genes
Measurement: association by literature curation

Genes (7):
PLK1, GSK3A, ATXN3, INHBA, AKT1, GCK, GSK3B
